cell junction maintenance
Homo sapiens, Harmonizome dataset GO Biological Process Annotations 2023

The organization process that preserves a cell junction in a stable functional or structural state. A cell junction is a specialized region of connection between two cells or between a cell and the extracellular matrix. (Gene Ontology, GO_0034331)

Link: http://amigo.geneontology.org/amigo/term/GO_0034331
Set type: biological process
Association: gene-biological process associations from curated gene annotations
Measurement: association by literature curation

Genes (19):
APPL1 CBLN1 CBLN2 CBLN3 CD177 CHCHD10 CLDN1 CLDN3 CSF1R DCTN1 F2R F2RL1 KIRREL1 MYADM NLGN1 NLGN2 PARD6A PRTN3 SDF4
